Organism: Mus musculus
Source: miEAA, KEGG mature

microRNAs (67):
mmu-miR-103-3p, mmu-miR-105, mmu-miR-107-3p, mmu-miR-1187, mmu-miR-1198-5p, mmu-miR-124-3p, mmu-miR-136-5p, mmu-miR-15a-5p, mmu-miR-15b-5p, mmu-miR-16-5p, mmu-miR-1894-5p, mmu-miR-1906, mmu-miR-1907, mmu-miR-195a-5p, mmu-miR-1971, mmu-miR-1981-5p, mmu-miR-26a-5p, mmu-miR-291a-3p, mmu-miR-294-3p, mmu-miR-295-3p, mmu-miR-297b-3p, mmu-miR-301b-3p, mmu-miR-302a-3p, mmu-miR-302b-3p, mmu-miR-302d-3p,
mmu-miR-3082-5p, mmu-miR-3097-3p, mmu-miR-3105-3p, mmu-miR-320-3p, mmu-miR-322-5p, mmu-miR-329-3p, mmu-miR-344d-3p, mmu-miR-344e-3p, mmu-miR-3473c, mmu-miR-3473d, mmu-miR-34b-5p, mmu-miR-362-3p, mmu-miR-410-3p, mmu-miR-450b-5p, mmu-miR-452-3p, mmu-miR-466a-3p, mmu-miR-466a-5p, mmu-miR-466d-3p, mmu-miR-466d-5p, mmu-miR-466e-3p, mmu-miR-466e-5p, mmu-miR-466f-3p, mmu-miR-466i-3p, mmu-miR-466i-5p, mmu-miR-466k,
mmu-miR-466l-3p, mmu-miR-466l-5p, mmu-miR-466n-3p, mmu-miR-466p-5p, mmu-miR-467f, mmu-miR-467g, mmu-miR-497a-5p, mmu-miR-509-5p, mmu-miR-511-3p, mmu-miR-574-5p, mmu-miR-669f-3p, mmu-miR-669m-3p, mmu-miR-674-5p, mmu-miR-717, mmu-miR-804, mmu-miR-883a-5p, mmu-miR-96-5p

microRNA set: Metabolism of xenobiotics by cytochrome P450
